# hypoxanthine oxidase activity

Organism: Mus musculus
Source: Gene Ontology annotations
Aspect: molecular function
Evidence codes: IDA direct assay; IMP mutant phenotype; ISO sequence orthology

Catalysis of the reaction: hypoxanthine + H2O + O2 = xanthine + H2O2.

Genes annotated directly (1):
- Xdh (xanthine dehydrogenase): enables, IMP PMID:30936145; IMP (part of adenosine catabolic process; occurs in cytosol) PMID:30936145; IMP (part of inosine catabolic process) PMID:30936145; IMP (part of hypoxanthine catabolic process; occurs in cytosol) PMID:30936145; 6 more

Identifier: GO:0070675
Parent terms: is a oxidoreductase activity, acting on CH or CH2 groups, oxygen as acceptor
